Organism: Homo sapiens
Source: CellMarker 2.0
Tissue: Ascites
Condition: Unspecified Epithelial Ovarian Cancer

Marker genes (3):
- CD33 (CD33 molecule): review (PMID 31354741)
- CD34 (CD34 molecule): review (PMID 31354741)
- ITGAM (integrin subunit alpha M): review (PMID 31354741)

Cell type: Myeloid derived suppressor cell (MDSC), Ascites, Unspecified Epithelial Ovarian Cancer
Cell Ontology: CL:0000889
Papers: A Call for Epidemiological Research on Myeloid-Derived Suppressor Cells in Ovarian Cancer: A Review of the Existing Immunological Evidence and Suggestions for Moving Forward. Frontiers in immunology 2019 (PMID 31354741)
